# isolated growth hormone deficiency type IA

Organism: Mus musculus
Source: Alliance of Genome Resources disease annotations
Evidence codes: IEA electronic annotation; TAS traceable author statement

An isolated growth hormone deficiency characterized by autosomal recessive inheritance of severe dwarfism with onset by 6 months of age and variable development of antibodies to growth hormone following exogenous supplementation that has material basis in null mutations in the GH1 gene on chromosome 17q23.3.

Associated genes (3):
- Dna2 (DNA replication helicase/nuclease 2): implicated via orthology, IEA based on DNA2 (Hsa)
- Gh (growth hormone): implicated via orthology, IEA based on GH1 (Hsa)
- Ghrh (growth hormone releasing hormone): implicated, TAS (Ghrh<tm1Salv>) PMID:15155578

Identifier: DOID:0060873
Synonyms: ATELEIOTIC DWARFISM; IGHD1A; IGHD IA; ILLIG-type growth hormone deficiency; isolated growth hormone deficiency, autosomal recessive; Isolated growth hormone deficiency, type 1b
Parent terms: is a isolated growth hormone deficiency
